Organism: Homo sapiens
Source: ChEA3 tissue library, ovary
Content: genes co-expressed with the factor in samples of this tissue

Co-expressed genes (300):
HNRNPCL1, RNF17, DHX40P1, CEP170P1, PRDM9, RGPD6, ANKRD18B, BP-21264C1.1, CATSPERE, OR7E37P, OR2L3, DEFB107A, AC108938.3, KIR2DL2, ANKRD18A, RP11-585F1.6, ZNG1E, GJA10, SPO11, HNRNPA3P5, OR10D4P, RP11-632K20.2, TRIM49B, BTG4, ZNF705EP,
FRG2EP, PSG7, OR7E145P, OR14I1, OR6N2, CABP5, UMOD, KIR2DP1, CH17-262O2.2, ST13P12, CH17-132F21.4, IFNA10, MYH13, ZNF705CP, OR56B4, OR6Y1, KRT39, DEFB108E, OR2L5, GPX5, RP11-439M15.1, RP11-213G2.1, TPTE2P1, NF1P7, OR51M1,
PGLYRP3, OR5AR1, AC005488.11, RP11-707M1.9, OR2L2, SMR3B, CFAP61, DEFB116, TRIM43B, PNLIPRP2, NPIPB1P, RP11-313I2.7, OR4K15, OR9G3P, RP11-119D9.4, KIR3DL2, OR2M4, NUTM1, HNRNPCL3, SPDYE7P, ZNF840P, GRXCR2, CFAP141, ZNF285CP, RP11-213G2.3,
GOLGA8UP, SMG1P6, TRIM51CP, AP000445.2, CTD-2132H18.5, GOLGA6B, RP11-216M21.8, OR2J2, CTAGE1, NXF4, OR56B1, OCM, SMG1P2, DEFB119, ANKRD20A2P, RP11-56P9.11, POM121L2, RP11-163O19.16, PRAMEF20, AC004980.8, OR2T27, CABS1, SLC22A24, PRAMEF22, LCE6A,
KRTAP21-1, AC109829.1, OR10J2P, CTD-3187F8.12, OR4K2, BMS1P9, TRIM49C, ADAD1, OR2M2, CCDC196, IL9, CR1L, SPATA31A3, DNASE2B, RP11-114H24.2, GHRHR, ZNF705B, OR6K2, LRRC53, C1orf105, OR1L8, MYOZ2, OR51F1, ZNF734P, MEPE,
OR4N3P, OR1D5, OR5D18, PRAMEF15, AC079395.1, BMS1P3, LALBA, WFDC13, CH17-260O16.1, PSG11, SEMG2, DEFB107B, MTCYBP3, INTS4P2, OR2L13, OR6M2P, OR52B1P, OR5BS1, OR4G2P, CXorf51B, NXF5, OR4K8P, OR2T1, OR8H2, OR8U3,
DEFB108B, HNRNPA3P13, PRAMEF6, CHEK2P2, TRIM64C, ZNF733P, IL36B, DEFB104B, OR6K6, OR6M1, ACCSL, GOLGA6D, DGAT2L6, FSIP1, TRGJ1, TRGJ2, OR10H4, LINC03052, MPL, KRT1, ENTHD1, OR6B1, KIR3DL3, CCDC63, TAF7L,
OR1L1, RP11-527L4.9, TCP11X1, RSPO2, KRTAP25-1, DEFB104A, OCM2, POTEB, TRIM77BP, SPDYE22P, LRRC72, NOX3, NCAN, DEFT1P2, TRAJ50, PRAMEF25, BPIFC, TRIM49, INTS4P1, OR1A1, PZP2P, ERVV-1, OR2T7, FKBP6, TRIM53CP,
MROH3P, AC009237.10, CLCA3P, RP11-51L5.4, SLC5A4, C2orf78, AP000648.3, PRAMEF31P, FSHB, RP1-321E8.5, OR52E2, KIR3DP1, PRAMEF10, OR4K11P, TARDBPP2, OR1C1, TRIM51EP, GOLGA8EP, RP11-137P24.5, OR10A7, SPDYE4, AC006548.19, DDX4, PPFIA2, SPATA31A1,
OR5B2, GABRR3, OR10Z1, OR4H12P, RHAG, OR10J3, TCP11X2, CCNYL3, SMR3A, PLPPR1, MTND5P8, OR10T2, OR56A5, GOLGA8DP, TMPRSS11F, OR2W1, SLC25A31, AC093616.4, AC125634.1, ODF4, RP11-166N6.1, OR6C74, OR2AG1, ANKRD36, OR1D4,
MS4A18, OR5H15, CTD-2313N18.8, HSF5, TPTE2P3, OR52A5, DEFB110, RFX6, OR6P1, TCP11X3P, GPR139, PRAMEF30P, FAM106DP, PSKH2, OR2M3, OR2AK2, OR1E2, ZFHX4, RP11-163O19.10, OR51G1, CCDC175, RP11-454P7.1, ZNG1B, CDH12P2, MEP1B,
OR2J3, CHIA, PTPN20CP, RP11-578F21.6, CIMIP6, IZUMO3, OR51F2, SPDYE1, CHEK2P5, KIR2DL4, OR1D2, OR5B17, UOX, RP11-341D18.2, ATP8B5P, BPIFB6, OR6C75, ANAPC1P1, SLFN14, OR5H7P, FBXO47, OR4B1, BMS1P15, SLC6A5, RP11-513D4.1

Transcription factor: SATB2 (SATB homeobox 2)
